Organism: Bos taurus
Source: Gene Ontology annotations
Aspect: biological process
Evidence codes: IEA electronic annotation

Genes annotated directly (1):
- CAV3 (caveolin 3): involved in, IEA

GO term: negative regulation of membrane depolarization during cardiac muscle cell action potential
Any process that stops, prevents or reduces the frequency, rate or extent of membrane depolarization during a cardiac muscle cell action potential.
Identifier: GO:1900826
Synonyms: down regulation of membrane depolarization during cardiac muscle cell action potential; down-regulation of membrane depolarization during of cardiac muscle cell action potential; downregulation of membrane depolarization during cardiac muscle cell action potential
Parent terms: is a regulation of membrane depolarization during cardiac muscle cell action potential; is a negative regulation of membrane depolarization
Regulates: negatively regulates membrane depolarization during cardiac muscle cell action potential
